Organism: Homo sapiens
Source: miEAA, NPInter precursor

microRNAs (6):
- hsa-mir-1296
- hsa-mir-181c
- hsa-mir-181d
- hsa-mir-196a-2
- hsa-mir-216b
- hsa-mir-320a

microRNA set: ILF3
